Organism: Homo sapiens
Source: Gene Ontology annotations
Aspect: cellular component
Evidence codes: IBA biological aspect of ancestor; IDA direct assay; IEA electronic annotation; ISS sequence or structural similarity

Genes annotated directly (10):
- NFASC (neurofascin): located in, ISS; ISS (part of hippocampal neuron)
- ANK3 (ankyrin 3): located in, IDA (part of frontal cortex) PMID:27356871; ISS; ISS (part of hippocampal neuron)
- NAV1 (neuron navigator 1): is active in, IBA
- KCNQ2 (potassium voltage-gated channel subfamily Q member 2): located in, ISS PMID:16525039
- MAP1A (microtubule associated protein 1A): located in, ISS (part of Purkinje cell; part of Purkinje cell layer of cerebellar cortex); IEA
- BIN1 (bridging integrator 1): located in, ISS; IEA
- LRRC7 (leucine rich repeat containing 7): is active in, IBA
- KCNQ3 (potassium voltage-gated channel subfamily Q member 3): located in, IEA; ISS PMID:16525039
- SPTBN4 (spectrin beta, non-erythrocytic 4): located in, ISS (part of hippocampal neuron); ISS; IEA
- MAP2 (microtubule associated protein 2): located in, ISS (part of sensory neuron of dorsal root ganglion; part of hippocampal neuron)

Genes annotated directly: located in, ISS (4):
- IQCJ-SCHIP1 (IQCJ-SCHIP1 readthrough)
- NRCAM (neuronal cell adhesion molecule)
- PRICKLE2 (prickle planar cell polarity protein 2)
- SCN8A (sodium voltage-gated channel alpha subunit 8)

Genes annotated directly: is active in, IEA (7):
DLG2 KCNAB2 KCNA4 SCN2B KCNA1 KCNA2 CNTN2

Genes annotated directly: located in, IEA (5):
CLCN2 CNGA3 LGI1 SCN1A TRIM46

GO term: axon initial segment
Portion of the axon proximal to the neuronal cell body, at the level of the axon hillock. The action potentials that propagate along the axon are generated at the level of this initial segment.
Identifier: GO:0043194
Synonyms: initial segment
Parent terms: is a cellular anatomical structure; part of main axon
